# Red Blood Cell (Erythrocyte) Kidney Mouse

Organism: Mus musculus
Source: Enrichr library CellMarker 2024
Set type: marker genes of a cell type
Resource: http://bio-bigdata.hrbmu.edu.cn/CellMarker/

Genes (14):
Cd44, Cd47, Cd55, Edrf1, Epb41, Epb41l2, Gypa, Gypc, Kel, Kit, Klf1, Rhag, Cd36, Thrb
